amino acid transmembrane transport
Saccharomyces cerevisiae S288C, Gene Ontology annotations

The process in which an amino acid is transported across a membrane.

Identifier: GO:0003333
Synonyms: amino acid membrane transport
Parent terms: is a amino acid transport; is a transmembrane transport
Child terms with annotated genes: aspartate transmembrane transport (4); amino acid export across plasma membrane (3); amino acid transmembrane export from vacuole (8); amino acid transmembrane import into vacuole (5); vacuolar amino acid transmembrane transport (4); proline transmembrane transport (4); amino acid import across plasma membrane (6); serine import into mitochondrion (1); L-alpha-amino acid transmembrane transport (27); glycine import into mitochondrion (2); basic amino acid transmembrane transport (18)
Aspect: biological process
Evidence codes: IBA biological aspect of ancestor; IMP mutant phenotype

Genes annotated directly (1):
- AVT1 (Avt1p): involved in, IMP PMID:11274162

Genes annotated directly: involved in, IBA (26):
MMP1, AVT2, CAN1, SSY1, AVT6, AGP2, MUP1, TAT1, AGP3, DIP5, GNP1, AVT5, ALP1, HIP1, AGP1, AVT3, SAM3, TAT2, GAP1, LYP1, BAP2, MUP3, AVT4, AVT7, BAP3,
PUT4

Further genes annotated to more specific terms (25):
- AGC1 (citrin)
- AQR1 (Aqr1p)
- ATG22 (Atg22p)
- ERS1 (cystinosin-like protein ERS1)
- FSF1 (Fsf1p)
- HEM25 (Hem25p)
- ILT1 (Ilt1p)
- ODC1 (mitochondrial 2-oxodicarboxylate carrier)
- ODC2 (mitochondrial 2-oxodicarboxylate carrier)
- ORT1 (Ort1p)
- QDR2 (cation transporter)
- QDR3 (Qdr3p)
- RTC2 (cationic amino acid transporter)
- VBA1 (Vba1p)
- VBA2 (Vba2p)
- VBA3 (basic amino acid transporter)
- VBA4 (Vba4p)
- VBA5 (basic amino acid transporter)
- VSB1 (Vsb1p)
- YCT1 (Yct1p)
- YHC3 (amino acid transporter YHC3)
- YMC1 (organic acid transporter)
- YMC2 (organic acid transporter)
- YPQ1 (cationic amino acid transporter)
- YPQ2 (Ypq2p)
